Organism: Homo sapiens
Source: Alliance of Genome Resources disease annotations
Evidence codes: IAGP association of genotype and phenotype

Associated genes (1):
- NR0B1 (nuclear receptor subfamily 0 group B member 1): implicated, IAGP

Disease: 46,XY sex reversal 2
A 46 XY sex reversal characterized by an XY karyotype, phenotypically female genitalia and failure to develop secondary sexual characteristics at puberty including menstruation that has material basis in hemizygous duplication of the NR0B1 gene on chromosome Xp21.2.
Identifier: DOID:0111777
Synonyms: 46XY sex reversal 2, dosage-sensitive; 46,XY sex reversal, DAX1-related; dosage-sensitive sex reversal; DSS; SRXY2
Parent terms: is a X-linked monogenic disease; is a 46,XY complete gonadal dysgenesis
